Organism: Rattus norvegicus
Source: Reactome, Enrichment Map gene sets
Note: members projected from human orthologs

Genes (4):
- Firrm (FIGNL1 interacting regulator of recombination and mitosis)
- Rad51 (RAD51 recombinase)
- Fignl1 (fidgetin-like 1)
- Dmc1 (DNA meiotic recombinase 1)

Pathway: Meiotic recombination
Identifier: 10187195
